microRNA set: NKTR
Species: Homo sapiens
Database: miEAA, NPInter precursor

microRNAs (2):
- hsa-mir-122
- hsa-mir-29c
